Organism: Homo sapiens
Source: Enrichr library DisGeNET
Set type: genes associated with a disease
Resource: https://www.disgenet.org

Genes (52):
- ACHE (acetylcholinesterase (Yt blood group))
- ADCK1 (aarF domain containing kinase 1)
- APOC1 (apolipoprotein C1)
- ARHGAP10 (Rho GTPase activating protein 10)
- ARHGEF40 (Rho guanine nucleotide exchange factor 40)
- ASPH (aspartate beta-hydroxylase)
- C19orf47 (chromosome 19 open reading frame 47)
- CACNA1C (calcium voltage-gated channel subunit alpha1 C)
- CALCRL (calcitonin receptor like receptor)
- CANX (calnexin)
- CCDC141 (coiled-coil domain containing 141)
- CD46 (CD46 molecule)
- CHRM2 (cholinergic receptor muscarinic 2)
- COL4A3 (collagen type IV alpha 3 chain)
- CSMD1 (CUB and Sushi multiple domains 1)
- DGLUCY (D-glutamate cyclase)
- DSP (desmoplakin)
- FADS1 (fatty acid desaturase 1)
- FHOD3 (formin homology 2 domain containing 3)
- FRMD4B (FERM domain containing 4B)
- GAL3ST4 (galactose-3-O-sulfotransferase 4)
- GAREM1 (GRB2 associated regulator of MAPK1 subtype 1)
- GCKR (glucokinase regulator)
- GJA1 (gap junction protein alpha 1)
- GPATCH2 (G-patch domain containing 2)
- IP6K1 (inositol hexakisphosphate kinase 1)
- KCNJ5 (potassium inwardly rectifying channel subfamily J member 5)
- LZIC (leucine zipper and CTNNBIP1 domain containing)
- MAML1 (mastermind like transcriptional coactivator 1)
- MAPKAP1 (MAPK associated protein 1)
- MEF2D (myocyte enhancer factor 2D)
- MEIS1 (Meis homeobox 1)
- MICAL2 (microtubule associated monooxygenase, calponin and LIM domain containing 2)
- MIX23 (mitochondrial matrix import factor 23)
- MKLN1 (muskelin 1)
- MN1 (MN1 proto-oncogene, transcriptional regulator)
- MYH11 (myosin heavy chain 11)
- MYH6 (myosin heavy chain 6)
- MYRF (myelin regulatory factor)
- RGS6 (regulator of G protein signaling 6)
- RNF207 (ring finger protein 207)
- RNF220 (ring finger protein 220)
- SCN10A (sodium voltage-gated channel alpha subunit 10)
- SCN5A (sodium voltage-gated channel alpha subunit 5)
- SLC12A9 (solute carrier family 12 member 9)
- SLC35F1 (solute carrier family 35 member F1)
- SREBF1 (sterol regulatory element binding transcription factor 1)
- SUN2 (Sad1 and UNC84 domain containing 2)
- TANC1 (tetratricopeptide repeat, ankyrin repeat and coiled-coil containing 1)
- TBX20 (T-box transcription factor 20)
- UFSP1 (UFM1 specific peptidase 1)
- ZHX3 (zinc fingers and homeoboxes 3)

Gene list: RESTING HEART RATE
